Structure: femoral vein
Species: Mus musculus
Database: Alliance of Genome Resources curated wild-type expression
Identifier: EMAPA:17876
Parent terms: is a vein
Aspect: anatomical structure

Genes expressed here (2):
- Tagln (transgelin): (TS28, knock-in reporter) PMID:20428474
- Timp2 (tissue inhibitor of metalloproteinase 2): (TS28, RNA in situ) PMID:9285822
